Organism: Drosophila melanogaster
Source: FlyEnrichr library GO Biological Process GeneRIF Predicted zscore
Set type: genes predicted for the term from their co-expression with genes already linked to it

Genes (111):
if, tsl, Cip4, Ptp10D, en, salr, crc, Nrx-IV, ss, gbb, wnd, Nep2, nkd, dally, fw, Lrt, kkv, PKD, uif, rols, grn, Cad99C, wit, elB, noc,
Ser, ab, N, ogre, Cirl, esn, Gfat1, Wnt5, Dys, ci, qsm, PlexB, Ance, beta-Spec, serp, br, Sema2b, emc, Itpr, trn, Cad96Ca, knk, Fas3, Dad, shg,
Egfr, cora, sd, spz3, Gli, so, ara, eyg, Pcf11, modSP, zip, Inx3, mib1, sano, Dredd, Ncc69, fz2, hbs, hh, shf, fj, 18w, Dll, klar, bowl,
Dlish, sas, ed, vari, TBPH, ft, Tollo, tkv, B-H1, hid, salm, Nrg, mth, tnc, pk, sinu, obst-A, drl, stan, ds, heph, ihog, Toll-7, Diap1, Inx2,
mew, grh, wg, lbl, GNBP3, Act5C, fng, gukh, tara, dpp, ec

Gene set: epithelial tube formation (GO:0072175)
